Organism: Homo sapiens
Source: ChEA3 tissue library, circulatory
Content: genes co-expressed with the factor in samples of this tissue

Co-expressed genes (300):
ZSWIM3, LRRC27, ZNF48, CASTOR1, HTRA2, NUDT18, VILL, ZSCAN2, SMARCD2, ZNF581, PYCARD, SCRN2, NOA1, CDC42EP5, OPRL1, TBC1D22A, APBB1, PHETA2, PPP1R26, KLHDC8B, IL17D, NAIF1, ZNF79, TRIM68, WDR25,
B4GAT1, LSM12P1, ZNF646, LZTR1, PRMT2, ACTR1B, ECSIT, BBC3, OSBPL7, PPM1M, NOXA1, RAB40C, ZNF174, FNDC11, MPST, RP11-162P23.2, WHR1, KLC4, CACNB3, LEMD2, C14orf93, EXOC7, ZNF324, UBTD1, RBM15B,
CTB-50L17.10, TIGD5, FRAT1, DEAF1, LRRC24, ZSCAN16, GALK1, MXD4, STX10, INO80B, HEXIM2, EVA1B, ZFYVE19, ZNF576, TMEM250, MYL6B, GTF2F1, FES, P4HTM, TCEA2, EIF2D, KANK3, OS9, B3GNT8, EEF2,
HYI, NHLRC4, ZBTB22, ORAI3, NISCH, TLE1, NANOS3, DDAH2, MUS81, BOK, PGLS, HSD11B1L, PCED1A, FBH1, NFKBIL1, COG4, PRRG2, TOP3B, C19orf44, SDCBP2, YIPF3, UNC45A, YJU2B, FAM32A, MST1,
KHNYN, CHD3, NUDT16L1, DBN1, CMTM8, CACFD1, TMEM121, CUL7, KAT14, FBXL19, COMT, PARS2, FAAP100, ZNF775, INCA1, FRAT2, ZNF282, LRRC75B, POLG, STK25, ZNF513, NADSYN1, BCR, TMEM91, BORCS6,
PAOX, TST, PCYOX1L, ETNK2, NINL, DAPK3, ZNF74, MAGED2, TMEM44, KLHDC9, TMEM25, CPLANE2, CLK2, ZNF768, EFNA4, AK1, PTTG1IP, ZFYVE1, WBP1, BTBD6, HS1BP3, POLL, ARMC12, DNAJC4, RGL2,
MAPK12, TAOK2, IFT140, TTLL1, NFATC4, GPR108, PLEKHG5, ATXN7L3, B3GALT4, ARL6IP4, TBC1D9B, EPOR, USP20, YPEL3, CASTOR2, IFT70B, CNPY4, SIGIRR, XXYLT1, MCRIP1, TDRD10, B4GALT7, CPT1C, RNF216, PBXIP1,
P3H3, HSD17B8, ZNF524, ZBED1, EDEM2, SSR4P1, CERS1, SPATA25, ATRIP, CAMK1, PPOX, RASL10A, GBGT1, ME3, VOPP1, KLHDC3, MOGS, ZFTA, ACBD6, DEXI, TMEM223, HOXA6, ABHD16A, TNIP2, EPHB2,
CRIP2, RPL19, BTBD2, PPP1R37, TECPR1, ZBTB42, ADORA2A, STRIP1, GPR162, CTD-3138B18.4, EHMT2, HDDC3, VPS51, RP11-347C12.3, CABLES1, FAM171A2, TSPAN15, MVB12A, ZNF205, ACVRL1, VPS37D, GOLGA2P10, SGSM3, PACS2, B3GALT6,
NECAP2, GPAA1P2, TLE2, CTA-963H5.5, PIGG, ZDHHC1, PDLIM4, LDB1, XPC, CYB5D2, CORO1B, ZNF358, GMPR2, THAP11, INPPL1, FADS3, FADD, MTA1, ZNHIT2, UBXN1, IZUMO4, RNF40, TNFRSF10B, FLII, ZNRF1,
AP2A2, DNAJC5, ARVCF, PFKL, ABI3, WRNIP1, MMS19, ZNF232, MAN2B1, YIPF2, EIF3G, TBC1D16, FOXO4, P3H4, SHC2, CBX2, GPAA1P1, AIP, CNTNAP3P2, BRD1, CREB3L4, DLG4, TRMT2A, PLEKHG4, ING4,
BCAR1, ZNF862, RNASEH2C, PHF23, KEAP1, TRPV4, VIM, TRIR, CCDC188, OSBPL5, FSCN1, CRYL1, HPS6, DALRD3, NELFA, C17orf67, AARS2, DXO, PLCB3, ZBTB17, EPHB4, CAVIN1, PPP4C, BTN2A2, RALGDS

Transcription factor: ZKSCAN4 (zinc finger with KRAB and SCAN domains 4)
